microRNA set: catecholamine biosynthetic process (GO:0042423)
Species: Homo sapiens
Database: miEAA, GO Annotations indirect mature

microRNAs (4):
hsa-miR-186-3p, hsa-miR-26b-5p, hsa-miR-335-5p, hsa-miR-590-3p
